Set: colon
Species: Homo sapiens
Database: Harmonizome dataset HPA Tissue Protein Expression Profiles
Description: The part of the large intestine that extends from the cecum to the rectum. (BRENDA Tissue and Enzyme Source Ontology, BTO_0000269)
Set type: tissue
Association: protein-tissue associations by differential expression of protein across tissues
Measurement: protein expression by immunohistochemistry

High expression (701):
PSG1, PSG3, PSG5, PSG4, PSG6, PSG9, PSG8, CHD1, TCF21, MGAT5, WNK3, LOC101927562, HS3ST5, MAPRE2, PREPL, KIF1C, ZNF786, LINC02872, SERPING1, PTGDS, CADM3, PRPH, GPR142, IGSF10, EFCAB13,
WSB1, OTOL1, OR2T1, ITPR2, ZNF589, RECK, DBN1, ACKR1, WDR11, MMRN2, WNT16, METTL27, PPP2R5B, PDE3A, SLC35B1, FGA, PJA2, LILRB5, TMEM132E-DT, LOC102725412, GJD2, CCDC102B, QSOX1, DCTN5, TH,
P2RX4, GPR152, FOXRED1, ZNF426, PPFIA2, MTRR, PXDNL, PLXNC1, CASP9, NSF, ATG2B, PTGES2, NOTCH3, NCAM2, PCDHB15, PPP1R17, SEPTIN12, GUCY2F, ANKRD27, TMSB4X, RNF103, EMC7, TUT4, CFI, SLC7A1,
L1CAM, CHCHD4, C20orf144, VEGFD, SHARPIN, NUTF2, CDCA5, NAA16, DDX24, INA, SYN1, LRRC49, MIB1, NFATC3, SNAP29, ZDHHC2, COX18, BCL2L14, ZNF620, TMEM45A, GPR15LG, CCN1, ACBD5, PTCD1, ATP5MF-PTCD1,
TOR4A, FADS3, CASKIN1, MAP4K5, TBCEL, TVP23B, TVP23C, CBX7, SLC11A1, EEF1AKMT2, AGFG1, TBCK, POU2AF1, SH2D1B, NRIP2, SPACA9, PPP1R3D, KCNIP1, TNFRSF9, IL22RA1, NUAK2, MAGI3, POP5, RNF157, NANOS3,
SAPCD2, ATP2A3, SLC4A11, STXBP3, COL15A1, ZNF484, EPYC, CDH7, THRA, SLX9, KLHDC7B, NUB1, LRRC40, EXOSC8, MAPK8IP2, SMG7, ITPKB, AEN, USB1, MARF1, HIP1, PANX1, VSTM2A, AGPAT5, UBXN2B,
ZNF696, PLET1, RETREG2, DPEP2, LIAS, PLXNA2, OR8D1, GAL, UTP6, ASB5, TAOK2, TMEM229A, UBE2D2, UBE2D4, UBE2D1, UBE2D3, LCMT2, TBL3, ST3GAL1, DCAF1, RPP14, URGCP, C10orf55, FERD3L, PTMS,
CRTAM, CATSPER2, SIDT1, TMEM138, GEN1, CDK18, SLC14A1, PKD1L1, RMDN1, GBGT1, REN, UBALD2, UFD1, LDLR, VN1R4, BTNL8, ZNF749, SH2D4B, AGT, OARD1, VPS18, DUSP1, BCL2L10, CA5B, RAC1,
DTX3L, CRNKL1, CLSTN3, ZNF248, ORM2, NRDC, CIMAP1A, SAC3D1, ZSWIM8, DNAAF2, PSMC1, MAML3, QSER1, PDRG1, CADM2, PEPD, MSH4, PPHLN1, CPOX, SLC7A6, TCEAL7, SPRYD4, HPR, MAGEA11, REEP2,
TMEM38B, CFDP1, IFNGR1, GPT, TELO2, HHIP, TMEM186, POLR2D, MYRIP, NPDC1, ZNF197, RELL1, PGCKA1, PLXND1, GPATCH2L, KDELR2, MPRIP, NNT, INPP5K, STMN3, S1PR3, ZCCHC2, TGFB3, ZNF236, AKAP10,
ESYT2, PRR30, CMPK1, LCA5, FCRL5, CNTNAP2, MROH7, TMEM116, SMURF1, GLI1, PLPP3, SFPQ, EIF2B4, ABCB7, TRIM36, BUD23, ZNF490, CFAP97D1, KLHL42, FAM114A2, ANKS1A, OLFML2A, DGUOK, RAB32, PLVAP,
TMC7, MTRES1, CCDC148, XPOT, CPE, ATP6V0D1, MIER1, SLC22A25, PSMG3, DGKQ, BCL2L15, SIRAL1, CCDC85C, ATP6AP1L, PDPN, CUL1, IL18RAP, MCAM, VSIG10, TRAPPC4, CNIH1, B4GALT4, BPNT2, ESYT1, GTF3C2,
INTS4, COMMD9, ZNF114, RIPK2, TECPR1, CIP2A, SLC29A3, EPHB4, RAB27A, ZNF599, GRP, ZBTB7A, APP, AMIGO3, CPED1, ZBTB45, TRIM5, IL5, ZC3H12D, TP53I11, KCNC3, COL12A1, ARHGAP31, STRC, CD34,
RRP7A, LSR, ERGIC2, ARAP2, DSCAML1, PIGH, OSBP2, CHD3, ZNF124, KHDRBS2, ZNF318, PTH2R, TMEM141, LINS1, FEM1A, DEFB118, SEC24B, JAML, PRSS36, TMEM59, TDRD1, ZYG11B, SERPINE1, CA7, SAMD11,
TRIM6, C2orf76, MEGF8, RIN3, ICA1L, ATP13A3, PRAMEF12, CCDC47, ARL10, FES, LOC401589, STRAP, TUBA1B, DIDO1, RPL13A, DEFB104A, PGRMC1, TINAGL1, MYL1, MYL6, SLC30A7, RUSC1, ADAMTS9, TAFAZZIN, HOXA11,
CLEC4F, EPS15L1, NUDT6, UMPS, GRIK3, CORO1B, OPHN1, CACNG8, COMMD10, TRIM42, ADIRF, EXOC3L1, ADAT2, TLN2, SORBS3, SLC8A3, ZNF546, DDHD2, ATP1B4, PES1, TFPI, SNX6, PDZD8, RNF4, GAS2L3,
KCNMB3, ITGB4, ERAP2, FOXN3, BEGAIN, PLEKHD1, FN1, SLC39A8, PRADC1, GALNT14, ITGAD, KCND2, ADPGK, ENTR1, WHAMM, DPM3, SCG3, MRGPRF, TNFSF10, AVEN, ERG, ZNF655, RBFA, ICAM2, U2SURP,
GIMAP8, ZCCHC14, LYG2, SPATA24, NT5C1B-RDH14, NT5C1B, SLC5A3, RUMY3, RUMY2, RUMY1, MYO18A, FAM110A, SUGT1, NXF5, OSBPL10, C2CD2L, IHH, RPTOR, TUT7, RMI1, MPEG1, RNF11, ARL5A, ARL5B, PYDC2,
PCNX2, MBD3, LINC02903, MYH3, LPCAT2, GPC3, SERPINA7, GPC1, UNC13C, PDILT, PRKAR1A, NES, PGAP2, CA14, OR52D1, HAS1, UNC93B1, ST3GAL5, GAREM1, WDR64, PPP1R9A, CFAP36, MEGF11, ELOVL7, FERMT2,
PPP1R3E, VPS37B, ZBED2, COX8C, ERAP1, C9orf72, TIGD3, C7, DAW1, IFNG, PM20D2, MED20, IFITM5, TNS2, FIBIN, FABP4, FBXL13, TNFRSF18, TUBB2A, PPIH, UXS1, FAM89B, STAB2, VAT1L, ARHGAP42,
TRPM8, ATP8B4, GBP4, PGLYRP4, LINC02897, NLRC4, MRM3, ICE2, ALDH1B1, RASA4, RASA4B, SERPINB8, ATRN, MYNN, ZNHIT1, ICMT, CCNYL1, ZNF324, AMFR, KPLCE, ZNF804A, ROCK2, HNRNPUL2, NARS2, RWDD3,
PROS1, SIRT5, SAMD4B, STK38L, ABRAXAS2, MRPL35, IFIT3, PLEKHF2, PSG11, EXOC6, MPHOSPH6, PUM1, ZGRF1, PLAC8, MICALL2, ATRX, SYDE2, LTAP1, GNG2, LARGE2, KICS2, NOL4L, CALCOCO2, DPYSL3, DCUN1D3,
ZBTB8A, LYPD2, FARSB, LRCH1, GPRC5B, HTR1A, GPM6A, RPS4Y1, RPS4X, CCDC160, TGFB1I1, USP4, TMTC2, TM9SF4, TSPAN8, TENT4B, CD109, ZNF563, PLPPR4, NR1H4, APOC1, WDR48, TAF7L, STMN1, ITPR3,
LYVE1, CYB5R2, FIGN, THADA, LARP6, DDIAS, SPINK13, PARP8, ZCCHC4, MRPL9, SLC29A1, CD59, CYB561, MEI1, CHST2, NOVA2, GPR3, TP53I13, MFAP3, NLRP4, MFSD11, TSPAN19, CNTN6, NDFIP1, AKR1C3,
PFKFB3, GALK1, SSH3, LRRFIP2, INTU, SPATS2, RTBDN, NAV1, MAST3, CRACR2A, SLITRK5, CST3, HIF3A, FYB2, PPARG, CCDC134, SHISA6, TOGARAM1, CYB5R4, SHISA7, EPM2A, PTGIS, ARL6, LPAR5, SLC38A7,
NCOA7, REL, UAP1, FFAR4, LSM6, B3GALT5, SPRING1, LCN8, FRMD4B, PNRC1, DERL1, SSR1, KBTBD4, RGMA, UGT1A6, CABP7, KCNMB1, GTPBP2, PMF1, UBXN11, OPTN, S100PBP, CCN2, COX8A, C12orf76,
NIBAN3, AP4B1, ABTB1, ATP6AP1, EVI2A, GBE1, ATXN7, MCF2L, EXD1, LINC01558, UFSP1, CLUH, SNTA1, KCNJ3, CYB5D2, HSD17B12, C1QTNF4, ASTL, XCR1, ZNF350, ULK4, CHDH, KCNH5, SELENOT, NETO2,
PRTG, ANKRD18A, MEN1, TRAPPC8, SASS6, NEK1, DMTN, ZRANB3, EEF1AKMT1, CNNM1, ANKRD18B, ARID4B, CNKSR2, ATL2, SERTAD4, MTFR2, EFCAB3, GPM6B, COL18A1, SMPD3, B3GNT7, FFAR3, ABHD16A, CCNL1, KIF1B,
ARL4C

Low expression (346):
UBXN6, EMX1, RRP1B, TIMM9, SLC25A12, ANAPC11, LMLN, LINC01620, PLIN3, PIDD1, MYC, ABHD13, TAOK1, RASL11A, CDKN1C, ALDH4A1, P4HTM, EDA, EPHA1, HNRNPLL, SLC30A9, ADAMDEC1, CCDC77, REPS1, DDX23,
ING4, DDX17, HSF1, DUS3L, HUS1, PMM1, WIZ, ZDHHC9, C3orf70, MORN3, TRPM5, HLA-DQA2, TECPR2, CABP5, BCAP29, TMEM176B, ARHGEF7, CYP1B1, MX1, TRMT1, KLHL14, SPINDOC, H1-1, SCNN1B, TAF6L,
SETD6, FECH, WNT7B, HMGN3, TBCA, TOMM22, UTP11, NFRKB, SRSF10, TPM4, MED4, ATP5F1B, FTL, PBX1, HS2ST1, RTL6, CETN2, EFNA1, PABPC4, GRTP1, ELF2, MRPL30, SETD5, CCT8L2, CRELD2,
ZC3H13, PFKM, THG1L, TGOLN2, MAPK15, NDUFB1, C16orf89, SLC15A1, AK6, IGF2BP3, IFIH1, ARHGAP20, AP2A1, IL1A, GFI1B, ZSCAN22, APOO, SLITRK4, LAMB3, NDUFS4, ZNF792, HOXC10, FER, CHP1, ZNF226,
RANBP3L, TOP2B, ATP5F1D, PLCXD1, MEF2A, IL20RA, RNF26, BLOC1S4, SLC31A2, CTF1, ABTB2, LRRC28, PKM, M6PR, GFOD1, GIPC1, PTPA, PTPN14, DCUN1D4, CSMD2, USP34, LAMC2, HDC, PARPBP, SEC24D,
TRAPPC2, COX5A, FBLN7, RETSAT, TAF6, COPS3, AKAP17A, BSX, VSIG8, F3, TRIB2, NEK4, GPR156, SMYD3, ZNF37A, GLUD1, RBFOX2, JKAMP, FOXD3, UCHL5, AQP11, NFKBID, GLUD2, CIDEB, HCRT,
TRERF1, BTG1, PRMT6, MTIF3, CALR, MAP3K4, SCO1, TMEM87A, RFPL4AL1, RFPL4A, SNRPD3, ZC3H12A, HCK, CERS4, SERPINF1, GPX4, PP14571, RXRA, SGMS1, USP46, USP12, SIRT1, TMEM233, RNASE9, HOXB9,
PDXP, FLVCR2, KDM1A, SLC66A1LP, GLB1, SND1, TRAP1, SLC35F6, ARID3A, FBXO6, PRTN3, CAPNS1, RIMS4, CCPG1, GCNT7, MYOM2, NPY5R, GM2A, CDC26, HOXB7, PHLDB2, SOS2, TRAK1, DIABLO, AASDH,
MIRLET7BHG, OCEL1, CYP2R1, ZNF507, TMEM63C, GRK3, SMARCD1, PABIR2, FAM107B, STRIP2, SLC6A3, MAF, NMT2, USP14, DCC, VDAC3, SNAI2, HLX, POLH, WDR75, GIMAP5, RO60, ACSL3, KLKB1, PQBP1,
URB2, KMT5B, SCAMP4, TRIM64C, TRIM64B, VRK1, ZNF512, LRRIQ1, TGM6, NMT1, ID4, ZNF174, OR10Q1, PINX1, RBM45, CCT3, ATP5PD, NR3C1, L1TD1, CENPM, SPIC, NANS, RTN4R, APCDD1, LIMK1,
LRCH3, PSKH1, MAPK13, KIF5A, IDI2, LRATD2, MAPKAPK5, AKT2, EOMES, HPS3, ADPRH, HCFC1, SPIDR, BTBD3, MIR9-1HG, PPT1, LRRC59, ADAMTSL4, RAG2, PTCD3, METTL22, ATF6, TUBGCP3, NREP, DNAJC19,
PTRH2, PMPCB, IL25, NHLRC2, PHGDH, EFNB1, POLR2B, SRD5A3, MEGF10, CELSR2, TSG101, TOMM70, PTPMT1, DGLUCY, ARSB, LOC102725420, IL1RAP, DOK1, AGK, ZNF320, CD163L1, CFAP92, ADGRL3, SCN9A, C14orf119,
TREML2, EFCAB14, ZNF44, HSPE1, OTULIN, TSPAN14, FAM9A, GOSR1, OR8U3, INTS6L, IPO4, TDRD7, CEP72, NDUFA7, GPR75-ASB3, ASB3, FRMD3, PFAS, CALU, BLOC1S5, ALDH9A1, ZBED11, ZBED8L, ZNF516, IFNGR2,
S100Z, SPTBN2, MNAT1, ELMO3, AK9, PTS, ABCB5, ALG8, NINL, APBB1, TBC1D8B, SLC14A2, HAUS8, DDX47, CBLC, OXTR, ABLIM3, OAT, PDE12, EZR, NAT10
